Organism: Homo sapiens
Source: Harmonizome dataset GWASdb SNP-Phenotype Associations
Set type: phenotype
Association: gene-phenotype associations by manual GWAS curation
Measurement: genetic association by data aggregation from genome-wide association and other genetic association studies

Genes (19):
MTHFR, CPS1, CBS, NOX4, FANCA, MTR, CUBN, TRDMT1, PRDX1, FGF21, SLC17A3, GTPBP10, PTPRD, PLXND1, ZBTB16, LAMB1, LINC00320, TAP1, KLK11

Gene set: abnormality of sulfur amino acid metabolism
An abnormality of a sulfur amino acid metabolic process. (Human Phenotype Ontology, HP_0004339)
Link: http://jjwanglab.org/gwasdb/gwasdb2/gwasdb2/go_trait/HP:0004339
